# DEF1

Organism: Saccharomyces cerevisiae
Source: YeastEnrichr library PPI Hubs BioGRID 2018
Set type: interaction partners of the named gene

Genes (72):
- ADE17 (bifunctional phosphoribosylaminoimidazolecarboxamide formyltransferase/IMP cyclohydrolase ADE17)
- AIM4 (Aim4p)
- ASC1 (40S ribosomal protein RACK1 ASC1)
- ATP12 (ATP synthase complex assembly protein ATP12)
- BRE5 (Bre5p)
- BUD27 (prefoldin-like protein)
- CAF40 (CCR4-NOT core subunit CAF40)
- CCT4 (chaperonin-containing T-complex subunit CCT4)
- CDC28 (cyclin-dependent serine/threonine-protein kinase CDC28)
- CPR6 (peptidylprolyl isomerase CPR6)
- DCP2 (decapping enzyme complex catalytic subunit)
- DEF1 (DNA damage-responsive RNA polymerase-degradation factor DEF1)
- DHH1 (DExD/H-box ATP-dependent RNA helicase DHH1)
- DSN1 (MIND complex subunit DSN1)
- EAP1 (Eap1p)
- ELA1 (elongin A)
- ELC1 (elongin C)
- ESA1 (NuA4 histone acetyltransferase complex catalytic subunit ESA1)
- FAB1 (1-phosphatidylinositol-3-phosphate 5-kinase)
- FIN1 (Fin1p)
- HCH1 (Hch1p)
- HEK2 (Hek2p)
- HOT1 (Hot1p)
- HSP82 (Hsp90 family chaperone HSP82)
- HTZ1 (histone H2AZ)
- INO80 (chromatin-remodeling ATPase INO80)
- LSM3 (U4/U6-U5 snRNP complex subunit LSM3)
- LSM4 (U6 snRNA complex subunit LSM4)
- MCM2 (MCM DNA helicase complex subunit MCM2)
- MCM3 (MCM DNA helicase complex subunit MCM3)
- MCM4 (MCM DNA helicase complex subunit MCM4)
- MCM5 (MCM DNA helicase complex subunit MCM5)
- MCM6 (MCM DNA helicase complex subunit MCM6)
- MCM7 (DNA replication licensing factor MCM7)
- MOT2 (CCR4-NOT core ubiquitin-protein ligase subunit MOT2)
- MPT5 (Mpt5p)
- NAB2 (mRNA-binding protein NAB2)
- NPA3 (GTPase NPA3)
- PAN2 (poly(A)-specific ribonuclease)
- PAT1 (deadenylation-dependent mRNA-decapping factor PAT1)
- PBP1 (Pbp1p)
- PEX29 (Pex29p)
- PEX30 (peroxisome biogenesis protein)
- PEX7 (Pex7p)
- POP2 (CCR4-NOT core DEDD family RNase subunit POP2)
- PTC6 (type 2C protein phosphatase PTC6)
- PUB1 (Pub1p)
- PUF4 (Puf4p)
- RAD26 (DNA-dependent ATPase RAD26)
- RAD5 (DNA helicase RAD5)
- RIM1 (Rim1p)
- RPO21 (DNA-directed RNA polymerase II core subunit RPO21)
- RRM3 (DNA helicase)
- RSM18 (mitochondrial 37S ribosomal protein bS18m RSM18)
- SAM50 (SAM complex subunit SAM50)
- SBA1 (Hsp90 cochaperone SBA1)
- SBP1 (Sbp1p)
- SCP160 (Scp160p)
- SLA1 (cytoskeletal protein-binding protein SLA1)
- SLF1 (Slf1p)
- SRB2 (Srb2p)
- SRO9 (Sro9p)
- SSA1 (Hsp70 family ATPase SSA1)
- SSE1 (adenyl-nucleotide exchange factor SSE1)
- TMA46 (translation machinery-associated protein TMA46)
- TOM1 (E3 ubiquitin-protein ligase TOM1)
- TSR1 (small subunit rRNA maturation protein TSR1)
- UBP3 (mRNA-binding ubiquitin-specific protease UBP3)
- URN1 (Urn1p)
- WHI3 (mRNA-binding protein WHI3)
- YKU80 (ATP-dependent DNA helicase YKU80)
- YRB2 (Yrb2p)
